Organism: Homo sapiens
Source: Probes & Drugs

Targets (26):
- FLT3 (fms related receptor tyrosine kinase 3): biochemical pActivity 6.75
- ABL2 (ABL proto-oncogene 2, non-receptor tyrosine kinase): biochemical pActivity 6.5
- DDR2 (discoidin domain receptor tyrosine kinase 2): biochemical pActivity 5.83
- AXL (AXL receptor tyrosine kinase): modulator; biochemical pActivity 9.3
- MST1R (macrophage stimulating 1 receptor): inhibitor; biochemical pActivity 5.63
- PTK6 (protein tyrosine kinase 6): biochemical pActivity 6.01
- FYN (FYN proto-oncogene, Src family tyrosine kinase): biochemical pActivity 5.91
- PLK4 (polo like kinase 4): biochemical pActivity 5.85
- DDR1 (discoidin domain receptor tyrosine kinase 1): biochemical pActivity 6.26
- PDGFRB (platelet derived growth factor receptor beta): biochemical pActivity 5.56
- LCK (LCK proto-oncogene, Src family tyrosine kinase): biochemical pActivity 7.04
- FLT4 (fms related receptor tyrosine kinase 4): inhibitor
- SYK (spleen associated tyrosine kinase): biochemical pActivity 5.57
- HCK (HCK proto-oncogene, Src family tyrosine kinase): biochemical pActivity 6.55
- FRK (fyn related Src family tyrosine kinase): biochemical pActivity 5.96
- FLT1 (fms related receptor tyrosine kinase 1): inhibitor
- ABL1 (ABL proto-oncogene 1, non-receptor tyrosine kinase): biochemical pActivity 6.62
- MET (MET proto-oncogene, receptor tyrosine kinase): inhibitor; biochemical pActivity 7.54; cellular pActivity 8.37; drug target
- LYN (LYN proto-oncogene, Src family tyrosine kinase): biochemical pActivity 6.05
- MERTK (MER proto-oncogene, tyrosine kinase): biochemical pActivity 9.3
- MAP4K4 (mitogen-activated protein kinase kinase kinase kinase 4): biochemical pActivity 6.22
- TNK1 (tyrosine kinase non receptor 1): biochemical pActivity 5.83
- BCR (BCR activator of RhoGEF and GTPase): biochemical pActivity 6.07
- SRC (SRC proto-oncogene, non-receptor tyrosine kinase): biochemical pActivity 6.47
- TEK (TEK receptor tyrosine kinase): inhibitor
- KDR (kinase insert domain receptor): inhibitor; biochemical pActivity 8.0; cellular pActivity 6.76

Compound: glesatinib
